# FOSB (FosB proto-oncogene, AP-1 transcription factor subunit)

Organism: Homo sapiens
Source: ChEA3, ARCHS4 co-expression library
Content: the 300 genes whose expression follows the factor's most closely across public RNA-seq samples

Co-expressed genes (300):
JUN, JUND, KLF4, CSRNP1, PER1, KLF6, ZFP36, FOS, NR4A1, MYADM, JUNB, MCL1, ATF3, KLF2, IER2, TNFAIP3, PPP1R15A, RHOB, FOSL2, TRIB1, DUSP1, NFKBIZ, TAMALIN, NR4A2, MYO15B,
EGR1, SOCS3, MEF2D, BTG2, EGR3, NFKBIA, IQCN, PPP1R15B, ETS2, PARVG, CEBPD, MLXIP, SIK1, BHLHE40, LENG8, KDM2A, SF1, SLC25A25, IER5, NR4A3, SRSF5, TMC8, NXF1, MAN2C1, KDM6B,
PNRC1, ARHGAP4, IRS2, RELT, AHR, PLCB2, ARHGEF1, PLK3, GADD45B, KLF9, RAB44, MIDN, ITPRIP, TIPARP, SRRM2, AKAP13, SGK1, TSPYL2, MLLT6, FUT4, FBRS, ZFAND5, CCDC88B, MYLIP, DDX3Y,
JOSD1, HBEGF, GOLGA8N, H1-10, ENGASE, IRF2BP2, UBA7, VPS37B, SFTPD, LTBP4, OTUD1, PLEKHM1P1, HSPA1B, PLEKHG2, NFIL3, PTGER4, ZC3H12A, TREM1, YPEL5, CXCR4, CIITA, TTLL3, PNPLA1, EML3, LDLR,
FAM90A4P, SRGN, ADGRE5, KMT2D, CCT3, FAM193B, POLR3GP2, AGER, PGAM1, RAN, IFNWP4, CCN1, REL, TTC7A, ADCY7, NLRP3, CCT4, YWHAE, TUBGCP6, CD83, PCSK7, LDB1, RASGRP2, RGS1, CCT7,
AKNA, GAK, KLF10, USP36, DNAJB1, GSTM2, SERTAD2, LAIR1, ERN1, ITPKC, DNAH1, EP300, RALGDS, CCDC88C, RREB1, IRAK3, CCT6A, EGR2, HIPK1, ADAMTS1, SZT2, CD302, MYO9B, MAP3K8, ZFP36L1,
CLASRP, TUBB, ZFP36L2, EPC1, AKAP17A, TMEM63A, SERTAD1, DENND4B, HSPA1A, CCT5, PHF1, PAICS, GRK2, MS4A7, CCDC57, UBC, LYZ, STING1, TNFSF13, XRCC5, INPP5D, JMJD7-PLA2G4B, EIF1, RNASE2, MAFB,
NLRC5, THBD, SPEM1, PILRB, VDAC1, DOCK2, FMNL1, CREBBP, TNS2, PTPRE, RAB11FIP1, ELF1, TOB2, CSE1L, CCT8, PRAM1, NBEAL2, RIN3, NLRC3, EMP1, KLF13, LCP2, NLRP1, ACAP1, DENND3,
TYK2, MICAL1, TNRC18, D2HGDH, LRCH4, ARID5A, NOP53, SMARCA2, TRA2B, TMEM198B, SH3TC1, DOCK8, CHD2, ZNF331, SFTPA2, PKD1P1, TMC6, NRROS, JDP2, TSC22D3, MS4A6A, ECHDC2, RGCC, SEMA4A, MNT,
OR4C48P, ATXN7, SAE1, RRP12, KPNB1, RUNX1, TSPOAP1, CHMP1B, CICP14, PHB1, NFATC2, AHCY, IFRD1, FHIP1B, NEDD9, LRRC74A, SFTPA1, SIDT2, NKX2-4, NCOA7, NOTCH4, PA2G4, CORO7, LY6G5B, EMB,
OLA1, SIK3, STAT6, TMEM259, ANKRD13D, JMJD1C, BCL3, IGHA2, PNPLA7, ZMIZ1, ENO1, PPP1R10, CHD3, ATG2A, TACC1, REXO1, KCNQ1, PSMA4, ATP11A, AHSA2P, DUSP6, HGSNAT, GLO1, GNA15, SUN2,
ATP5F1B, RGS2, LDHB, EHBP1L1, LMO2, PELI1, NME1, ERH, TARS1, PGGHG, CKAP5, LTBP3, ATP8B4, STIP1, ELF3, ZSWIM8, PSORS1C2, SH3BP2, DNM2, RNASE3, SGSM2, SMAD7, ATP2A3, RASGEF1B, ACOT7
